# enterocele

Organism: Rattus norvegicus
Source: Rat Genome Database disease ontology annotations
Evidence codes: ISO sequence orthology

A prolapse of female genital organ that is characterized by the descent of a peritoneal sac containing small bowel into the rectovagnial space causing a bulge in the posterior vaginal wall.

Genes annotated directly (19):
- Abca4 (ATP binding cassette subfamily A member 4): ISO from ClinVar PMID:11017087
- Ahcy (adenosylhomocysteinase): ISO from ClinVar PMID:19177456
- Aldh18a1 (aldehyde dehydrogenase 18 family, member A1): ISO PMID:26320891
- Arid1b (AT-rich interaction domain 1B): ISO from ClinVar PMID:10361086
- Asxl3 (ASXL transcriptional regulator 3): ISO from ClinVar PMID:25741868
- Cyp11b2 (cytochrome P450, family 11, subfamily b, polypeptide 2): ISO from ClinVar PMID:25741868
- Ecel1 (endothelin converting enzyme-like 1): ISO from ClinVar PMID:23236030
- Efemp1 (EGF-like fibulin extracellular matrix protein 1): ISO PMID:17872905
- Ercc6 (ERCC excision repair 6, chromatin remodeling factor): ISO from ClinVar PMID:10767341
- Gnptab (N-acetylglucosamine-1-phosphate transferase subunits alpha and beta): ISO from ClinVar PMID:16199547
- Ids (iduronate 2-sulfatase): ISO from ClinVar PMID:10215411
- Med13l (mediator complex subunit 13L): ISO from ClinVar PMID:25741868
- Mks1 (MKS transition zone complex subunit 1): ISO from ClinVar PMID:16415886
- Polg (DNA polymerase gamma, catalytic subunit): ISO from ClinVar PMID:11555352
- Syt2 (synaptotagmin 2): ISO from ClinVar PMID:25192047
- Trio (trio Rho guanine nucleotide exchange factor): ISO from ClinVar PMID:10652265
- Trpm4 (transient receptor potential cation channel, subfamily M, member 4): ISO from ClinVar PMID:21887725
- Tspear (thrombospondin-type laminin G domain and EAR repeats): ISO from ClinVar PMID:22678063
- Usp9x (ubiquitin specific peptidase 9, X-linked): ISO from ClinVar PMID:25741868

Genes annotated directly: ISO from ClinVar (8):
- Actb (actin, beta)
- Foxp1 (forkhead box P1)
- Ift140 (intraflagellar transport 140)
- Kmt2e (lysine methyltransferase 2E)
- Myh9 (myosin, heavy chain 9)
- Nfix (nuclear factor I X)
- Pik3ca (phosphatidylinositol-4,5-bisphosphate 3-kinase, catalytic subunit alpha)
- Porcn (porcupine O-acyltransferase)

Further genes annotated to more specific terms (279):
Abcc9, Abl1, Ace, Actl6a, Add1, Aff2, Afg3l2, Agt, Agtr1a, Agtr1b, Agtr2, Aldh1a2, Alx4, Aqp5, Arid1a, Arid2, Armc9, Atn1, Atp7a, Atrx, B9d1, B9d2, Bmp4, Brpf1, Cbl,
Cc2d2a, Ccdc40, Ccl2, Ccn2, Cdk8, Cdx2, Celsr1, Cemip2, Cep290, Cftr, Chd7, Chrna7, Cic, Clcn4, Col18a1, Col1a1, Col1a2, Col3a1, Col5a1, Cplane1, Cpt2, Cul4b, Ddx3x, Des, Dll3,
Dmd, Dnai3, Dnmt1, Edn1, Ednra, Ednrb, Ehmt1, Ehmt2, Eln, Eng, Ep300, Epo, Erf, Ezh1, Fat4, Fbn1, Fbn2, Fbxl4, Fer, Fgd1, Fgf18, Fgf2, Fgfr1, Fgfr2, Fgfrl1,
Foxa2, Foxc2, Foxf1, Fras1, Frem1, Frem2, Frmpd4, Fto, Gata4, Gata6, Ghsr, Gja1, Gli3, Gon7, Grin2b, Hbb-b1, Hmgn2, Hnf1a, Hoxa5, Hoxb3, Htr2a, Htra1, Huwe1, Icam1, Idua,
Ift172, Igf1, Igf1r, Igf2, Igf2r, Igfbp3, Igfbp5, Il6, Insr, Ipo8, Irak1, Kat6b, Kcna1, Kcna2, Kcnb1, Kcnma1, Kcnq5, Kdm5b, Kif14, Kif1a, Kif7, Kit, Kmt2a, Kmt2d, Kmt5b,
Lage3, Lcn2, Lrp1, Lrp2, Ltbp4, Lztr1, Map2k1, Mecp2, Megf8, Mesp2, Met, Mettl23, Mid1, Mn1, Morc2, Mpo, Msx2, mt-Co1, Mtor, Myh7, Myod1, Myrf, Naa15, Ndst1, Neb,
Nipbl, Nkx2-1, Nono, Nos2, Nos3, Notch2, Notch3, Nppa, Nr2f2, Nsd1, Nup107, Nup133, Ocrl, Ogt, Osgep, Otogl, Pak2, Pax3, Pcgf2, Pcsk5, Pdcd10, Pdgfra, Pgm1, Pibf1, Pigl,
Pigq, Pik3r1, Pik3r2, Pim1, Pitx2, Plod1, Pls3, Pmm2, Pogz, Pprc1, Pqbp1, Ptch1, Ptger1, Ptgir, Qars1, Rad21, Rere, Rhoa, Rin2, Rlig1, Rlim, Robo4, Rpgrip1l, Rxra, Ryr1,
Sall1, Scnn1a, Scnn1b, Set, Setd2, Setd5, Sftpa1, Sftpb, Sftpc, Sin3a, Ski, Skic3, Slc12a2, Slc16a2, Slc19a1, Slc19a2, Slc26a3, Slc2a10, Slc6a1, Slc6a4, Slit2, Slit3, Smarca4, Smarcc2, Smc3,
Sod1, Sod2, Sos1, Sox11, Sox7, Sox9, Stag2, Stat3, Stra6, Syngap1, Szt2, Taf1, Tbx1, Tctn1, Tctn2, Tgfb1, Tgfb2, Tgfbr2, Thra, Thrb, Tmem107, Tmem17, Tmem216, Tmem218, Tmem67,
Tmem67<wpk>, Tnf, Tnrc6b, Tnxb, Tp53rka, Tprkb, Traf7, Trip12, Trps1, Trpv4, Ube2a, Uchl1, Ugp2, Utp20, Vangl1, Vcam1, Vegfa, Vps13b, Wdr4, Wdr44, Wdr73, Wnt11, Wt1, Wwox, Yrdc,
Zbtb16, Zfp592, Zfpm2, Zswim6

Identifier: DOID:1283
Synonyms: hernia; hernias
Parent terms: is a prolapse of female genital organ; is a rectal disease; is a Anatomical Pathological Conditions
Child terms with annotated genes: meningocele (6); Incisional Hernia (1); Encephalocele (30); Abdominal Hernia (129); Diaphragmatic Hernia (152)
